pantetheine hydrolase activity
Gallus gallus, Gene Ontology annotations

Catalysis of the reaction: (R)-pantetheine + H2O = (R)-pantothenate + cysteamine.

Identifier: GO:0017159
Parent terms: is a hydrolase activity, acting on carbon-nitrogen (but not peptide) bonds, in linear amides
Aspect: molecular function
Evidence codes: IBA biological aspect of ancestor

Genes annotated directly (2):
- LOC107056139 (pantetheinase-like): enables, IBA
- VNN2 (vanin 2): enables, IBA
